# PMC7811960 F2

Organism: Homo sapiens
Source: Enrichr library PFOCR Pathways 2023
Set type: genes read from a pathway figure of a published paper
Resource: https://pfocr.wikipathways.org/

Genes (16):
ACE ACE2 APC CD4 CXCL10 CXCL8 IFNG IL10 IL1B IL2 IL4 IL6 POLI TF TNF TRF

Study: PMC7811960
